normal nucleosome occupancy at long terminal repeat region
Schizosaccharomyces pombe, PomBase single-locus phenotype annotations

A cellular process phenotype observed in the vegetative growth phase of the life cycle in which nucleosome occupancy at long terminal repeat (LTR) regions is normal (i.e. indistinguishable from wild type). Nucleosome occupancy measures the tendency for DNA in a given region to be packaged into nucleosomes.

Identifier: FYPO:0008457
Parent terms: is a normal nucleosome positioning

Genes whose perturbation gives this phenotype (1):
- sfh1 (RSC complex subunit Sfh1): sfh1-13 (amino_acid_mutation, Not assayed or wild type, Other) PMID:30155942
